FLT3
Homo sapiens, Harmonizome dataset KEA Substrates of Kinases

fms-related tyrosine kinase 3. This gene encodes a class III receptor tyrosine kinase that regulates hematopoiesis. This receptor is activated by binding of the fms-related tyrosine kinase 3 ligand to the extracellular domain, which induces homodimer formation in the plasma membrane leading to autophosphorylation of the receptor. The activated receptor kinase subsequently phosphorylates and activates multiple cytoplasmic effector molecules in pathways involved in apoptosis, proliferation, and differentiation of hematopoietic cells in bone marrow. Mutations that result in the constitutive activation of this receptor result in acute myeloid leukemia and acute lymphoblastic leukemia. [provided by RefSeq, Jan 2015] (NCBI Entrez Gene Database, 2322)

Link: http://www.ncbi.nlm.nih.gov/gene/2322
Set type: kinase
Association: substrate-kinase associations from low-throughput or high-throughput phosphoproteomics data
Measurement: association by data aggregation

Genes (3):
- PDK1 (pyruvate dehydrogenase kinase 1)
- FLT3 (fms related receptor tyrosine kinase 3)
- SHC1 (SHC adaptor protein 1)
